gastric caecum primordium
Drosophila melanogaster, FlyBase phenotype annotations (phenotypic class, or the anatomical structure affected)

Primordium of the gastric caecum of the larva. There are four of these per midgut. They first become apparent as evaginations at the anterior end of the fused midgut primordium during stage 16.

Identifier: FBbt:00017027
Synonyms: embryonic gastric caecum
Parent terms: is a embryonic/larval midgut primordium; is a anterior endoderm derivative; part of fused midgut primordium

Genes whose perturbation gives this phenotype (6):
- dpp (decapentaplegic): dpp<s22> PMID:8404526; dpp<s25> PMID:8404526; dpp<s13> PMID:8404526; 1 more
- foi (fear-of-intimacy): foi<C153> PMID:27068109; foi<C887> PMID:27068109
- hh (hedgehog): hh<8> PMID:12490551
- if (inflated): if<9> PMID:9539430; if<13ts> PMID:9539430; if<17> PMID:9539430; 38 more
- Mef2 (Myocyte enhancer factor 2): Mef2<113> PMID:16171793
- rhea (rhea): rhea<2> PMID:12408808
